Organism: Homo sapiens
Source: ChEA3 tissue library, circulatory
Content: genes co-expressed with the factor in samples of this tissue

Co-expressed genes (300):
SH3BP1, ADAMTS12, ADGRB2, BRSK1, AMIGO2, PACS1, ZFHX4, CDH2, SHC3, FKBP10, SIPA1L1, CLTCL1, MTCL3, KCTD16, CACNG7, TM6SF2, GLI2, PIK3R2, ITM2C, PDXK, CHPF, ASPHD1, COL16A1, ARHGEF40, TBC1D10A,
TAGLN, TNS3, TPST1, SSH1, FAM168A, RP11-29H23.5, DRP2, SLFNL1, VANGL2, CMTM4, ADAMTS2, PAPPA, NTF4, UST, MRC2, ZNF560, POFUT2, ADAM19, ADCY7, EPS8L2, ZNF239, GALNT10, GFPT2, TADA3, ITGA4,
NIPA1, MICAL2, APLP1, PLXNB2, EMILIN1, TRIM61, KCTD11, TPM2, MFAP3L, PITPNM1, RHPN2, PACSIN2, GGT7, ARHGEF25, EARS2, ORMDL3, SYDE1, WNK4, LGALS3BP, EGFR, PYCR1, AMPD2, GALNT2, HSD17B6, SRF,
MPP2, STC2, TEAD3, HAPLN4, DLG5, ENC1, KCNG1, DNAJC22, GATA6, KSR1, SARDH, DBH, LRP12, ADORA2B, RUSC2, GMPPA, SMIM10L2B, IGSF8, TPM1, ZC3H12A, GSDME, MAPRE3, IFNE, NOTCH2, TRAF3,
KNDC1, SEC14L2, DNAAF8, MMP17, SMURF1, SCARF2, MICAL1, APEH, LHFPL1, KIRREL1, AJM1, SNX30, SEMA3C, PDC, DHRS3, WSB2, NCDN, ADAM21, TUFT1, TGFBI, ARHGAP1, GPT2, PLXNA1, DOK4, EXT2,
EPG5, PIGV, ATP2C1, PMM1, ASB1, TFAP2A, AL590762.7, SHB, OR7E12P, AC241585.1, CAMK2N2, LRRC8E, ARFGAP1, DERL1, ALDH1A3, RP3-403A15.5, BCL9L, AKT2, PTK7, TMEM198, RHOBTB3, LOXL1, SMARCD3, CREB3L1, NACC2,
TOM1L1, CDKN2A, DMRT2, RP11-119D9.4, LOC102723475, MRAS, ARSI, EXT1, ICAM5, MSC, TBX3, PCBP4, STBD1, CTIF, MANBA, RP11-240B13.2, HPS5, YARS1, C11orf24, PCED1B, HAND2, TGFB2, METRN, PCDHGB5, PIP4K2C,
MMP14, RAB34, FOXD1, ROBO1, FSTL3, MAP1A, CDH10, CPA4, SLC7A5, IGF2R, GPC6, AZIN2, ARHGEF34P, BEND3P1, CTD-2514C3.1, VAX2, OSCAR, NPAS4, HOXD10, TRIM32, LARP6, CCDC184, COL1A2, SLC35B2, IFNWP19,
HEATR6, RCN3, ABTB3, SDC1, SPATA9, PTPRJ, TNFRSF12A, AVEN, SLC22A3, CYP24A1, KIF26B, LRRC23, ABTB2, RP11-403I13.10, FXR2, ZHX3, ALDH1L2, ERBB2, POLR3H, ALDH1B1, ZNF491, KLHL5, GABRA5, PDLIM2, SDC3,
SELENOM, XYLT1, RP11-453E17.3, ZNF474, KDELR3, P4HA2, MACROH2A2, NIPAL1, DZIP1L, SIDT2, TMPRSS9, NFKB2, ADAMTSL5, FBXO41, RFTN1, WFDC3, UNC5B, COL5A1, CKAP4, CACNG8, WDR88, ANXA6, CCIN, CD200, C5orf46,
TLCD1, ST6GALNAC5, C3orf18, ATG13, NECAB2, NUAK2, TMEM87B, COPS7A, ACY1, CTPS1, PPIEL, KRT17P2, AC090018.1, LIF, TTPAL, CDH11, ARSH, HTR7, XYLT2, P2RY6, IL21, TTC7A, USP35, YIPF5, SSH3,
PLEKHN1, MACIR, MBOAT2, TRIM11, HOXC11, SLC9A7, ASIC1, SEZ6L2, WFIKKN2, FIBCD1, PRKD1, OSMR, CBR1, TIMP3, FBXL22, SNX24, BAG2, SIL1, HDDC2, BET1L, LRP4, XRCC4, AF224669.3, GPC1, AC009237.16

Transcription factor: MYRF (myelin regulatory factor)
